# Small leucine rich repeat proteoglycans

Organism: Homo sapiens
Source: HGNC gene groups

References: PMID:22524604.

Members (12):
CHAD, EPYC, KERA, OMD, FMOD, OGN, PODN, PRELP, BGN, ASPN, DCN, LUM

Identifier: HGNC group 573
Parent terms: subgroup of Proteoglycans
